GO term: acetolactate synthase regulator activity
Species: Candida albicans SC5314
Database: Gene Ontology annotations
Description: Binds to and modulates the activity of acetolactate synthase.
Identifier: GO:1990610
Parent terms: is a enzyme regulator activity
Aspect: molecular function
Evidence codes: IEA electronic annotation

Genes annotated directly (1):
- ILV6 (acetolactate synthase regulatory subunit): enables, IEA
